Organism: Homo sapiens
Source: miEAA, GO Annotations indirect mature

microRNAs (2):
hsa-miR-744-5p, hsa-miR-423-3p

microRNA set: bis(5'-nucleosyl)-tetraphosphatase (symmetrical) activity (GO:0008803)
